Organism: Drosophila melanogaster
Source: Alliance of Genome Resources disease annotations
Evidence codes: IEA electronic annotation

Associated genes (3):
- robo1 (roundabout 1): implicated via orthology, IEA based on ROBO1 (Hsa)
- robo2 (roundabout 2): implicated via orthology, IEA based on ROBO1 (Hsa)
- robo3 (roundabout 3): implicated via orthology, IEA based on ROBO1 (Hsa)

Disease: autosomal recessive congenital nystagmus 8
An autosomal recessive congenital nystagmus characterized by the presence of bilateral horizontal nystagmus in the absence of other neurologic signs or symptoms and that has material basis in homozygous mutation in the ROBO1 gene on chromosome 3p12.3.
Identifier: DOID:0061178
Synonyms: congenital nystagmus 8; congenital nystagmus 8, autosomal recessive; NYS8
Parent terms: is a autosomal recessive congenital nystagmus
